GO term: positive regulation of vesicle transport along microtubule
Species: Canis lupus familiaris
Database: Gene Ontology annotations
Description: Any process that activates or increases the frequency, rate or extent of vesicle transport along microtubule.
Identifier: GO:1901610
Synonyms: activation of microtubule-based vesicle localization; positive regulation of microtubule-based vesicle localization; up regulation of microtubule-based vesicle localization; up regulation of vesicle transport along microtubule; up-regulation of microtubule-based vesicle localization; up-regulation of vesicle transport along microtubule
Parent terms: is a positive regulation of intracellular transport; is a regulation of vesicle transport along microtubule
Regulates: positively regulates vesicle transport along microtubule
Child terms with annotated genes: positive regulation of anterograde synaptic vesicle transport (1)
Aspect: biological process
Evidence codes: IBA biological aspect of ancestor; IEA electronic annotation

Genes annotated directly (1):
- STK11 (serine/threonine kinase 11): involved in, IBA; IEA

Further genes annotated to more specific terms (1):
BORCS5
